Organism: Danio rerio
Source: Gene Ontology annotations
Aspect: cellular component
Evidence codes: IBA biological aspect of ancestor; IEA electronic annotation

Genes annotated directly (4):
- psmd1 (proteasome 26S subunit, non-ATPase 1): part of, IBA; IEA
- psmc4 (proteasome 26S subunit, ATPase 4): part of, IBA
- psmd9 (proteasome 26S subunit, non-ATPase 9): colocalizes with, IBA
- psmc3 (proteasome 26S subunit, ATPase 3): part of, IBA

GO term: proteasome regulatory particle, base subcomplex
The subcomplex of the proteasome regulatory particle that directly associates with the proteasome core complex.
Identifier: GO:0008540
Parent terms: is a protein-containing complex; part of proteasome regulatory particle
